Organism: Drosophila melanogaster
Source: Alliance of Genome Resources curated wild-type expression

Genes expressed here (22):
- Alk (Anaplastic lymphoma kinase): (third instar larval stage, in situ reporter) PMID:21949657; (third instar larval stage, immunohistochemistry) PMID:21949657
- ChAT (Choline acetyltransferase): (adult stage, immunohistochemistry) PMID:11920702
- dnc (dunce): (adult stage, protein expression) PMID:1848082; (larval stage, in situ reporter) PMID:27747422
- drk (downstream of receptor kinase): (adult stage, immunohistochemistry) PMID:19244537
- Gga (Golgi-localized, gamma-adaptin ear containing, ARF binding protein): (adult stage, immunohistochemistry) PMID:21923734
- Hasp (Hig-anchoring scaffold protein): (pupal stage P7, immunohistochemistry) PMID:26758847; (pharate adult stage P8, immunohistochemistry) PMID:26758847; 1 more
- hig (hikaru genki): (pharate adult stage P9, immunohistochemistry) PMID:26758847; (pupal stage P7, immunohistochemistry) PMID:26758847; 1 more
- nAChRalpha6 (nicotinic Acetylcholine Receptor alpha6): (pupal stage P7, immunohistochemistry) PMID:26758847; (pharate adult stage P9, immunohistochemistry) PMID:26758847; 1 more
- Nf1 (Neurofibromin 1): (third instar larval stage, immunohistochemistry) PMID:21949657
- Pka-C1 (Protein kinase, cAMP-dependent, catalytic subunit 1): (adult stage, immunohistochemistry) PMID:8352940; (adult stage, immunohistochemistry) PMID:17322874
- plum (plum): (third instar larval stage, immunohistochemistry) PMID:23664613; (prepupal stage P2, immunohistochemistry) PMID:23664613; 2 more
- rsh (radish): (adult stage, immunohistochemistry) PMID:17088531
- rut (rutabaga): (adult stage, protein expression) PMID:1382471
- scb (scab): (adult stage, immunohistochemistry) PMID:9461212
- sd (scalloped): (adult stage, in situ reporter) PMID:1547938; (adult stage, transcript expression) PMID:1547938
- sNPF (short neuropeptide F precursor): (adult stage, immunohistochemistry) PMID:23760890; (adult stage, immunohistochemistry) PMID:15385546
- Tab2 (TAK1-associated binding protein 2): (larval stage, in situ reporter) PMID:27747422
- Tdc2 (Tyrosine decarboxylase 2): (adult stage, in situ reporter) PMID:23103875
- TER94 (Transitional endoplasmic reticulum 94): (adult stage, western) PMID:9639875
- trio (trio): (larval stage, immunohistochemistry) PMID:10798397; (adult stage, immunohistochemistry) PMID:10798397; 1 more
- VAChT (Vesicular acetylcholine transporter): (adult stage, immunohistochemistry) PMID:11920702
- VGlut (Vesicular glutamate transporter): (adult stage, in situ reporter) PMID:18302156; (adult stage, immunohistochemistry) PMID:18302156

Further genes annotated to more specific terms (59):
- 14-3-3zeta (14-3-3zeta)
- ab (abrupt)
- Ald1 (Aldolase 1)
- Atg1 (Autophagy-related 1)
- Atpalpha (Na pump alpha subunit)
- brp (bruchpilot)
- Ca-alpha1T (Ca[2+]-channel protein alpha[[1]] subunit T)
- CadN (Cadherin-N)
- CG14207 (uncharacterized protein)
- CG1640 (uncharacterized protein)
- CG4829 (uncharacterized protein)
- cpx (complexin)
- dac (dachshund)
- DIP-epsilon (Dpr-interacting protein epsilon)
- dlg1 (discs large 1)
- Drep2 (DNA fragmentation factor-related protein 2)
- Eaat2 (Excitatory amino acid transporter 2)
- ey (eyeless)
- Fkbp14 (FK506-binding protein 14)
- fru (fruitless)
- Gad1 (Glutamic acid decarboxylase 1)
- gb (genderblind)
- gish (gilgamesh)
- HDAC4 (Histone deacetylase 4)
- inaE (inactivation no afterpotential E)
- lncRNA:let7C (let-7 Complex)
- Mef2 (Myocyte enhancer factor 2)
- Mip (Myoinhibiting peptide precursor)
- mir-let7 (let-7)
- Moe (Moesin)
- Myo31DF (Myosin 31DF)
- nAChRalpha7 (nicotinic Acetylcholine Receptor alpha7)
- nemy (no extended memory)
- neur (neuralized)
- NFAT (NFAT nuclear factor)
- Nmdar1 (NMDA receptor 1)
- Nmdar2 (NMDA receptor 2)
- Nrg (Neuroglian)
- NT1 (Neurotrophin 1)
- Oamb (Octopamine receptor in mushroom bodies)
- Optix (optix)
- orb2 (orb2)
- Pka-R2 (Protein kinase, cAMP-dependent, regulatory subunit type 2)
- ple (pale)
- Prosap (prosap)
- prt (portabella)
- ptc (patched)
- Ras64B (Ras oncogene at 64B)
- Rdl (Resistant to dieldrin)
- Rgk1 (Rad, Gem/Kir family member 1)
- RhoGAP100F (Rho GTPase activating protein at 100F)
- robo1 (roundabout 1)
- scrib (scribble)
- sfl (sulfateless)
- SLC22A (SLC22A family member)
- Spn (Spinophilin)
- Stat92E (Signal-transducer and activator of transcription protein at 92E)
- Unc-115a (Uncoordinated 115a)
- upd1 (unpaired 1)

Structure: mushroom body calyx
A synaptic neuropil domain containing dendrites of Kenyon cells and receiving sensory interneuron afferents, mainly from the antennal lobes (Ito et al., 2014; Saumweber et al., 2018). It is located on the posterior side of the brain, close to the cortex where the cell bodies of the Kenyon cells are located (Lee et al., 1999; Saumweber et al., 2018). The peduncle extends anteriorly from the calyx to the base of the lobes (Ito et al., 2014; Saumweber et al., 2018).
Identifier: FBbt:00003685
Synonyms: CA; calyx of corpora pedunculata; calyx of mushroom body
Parent terms: is a synaptic neuropil domain; is a mushroom body neuropil subdivision
Child terms with annotated genes: calyx of larval mushroom body (18); calyx of adult mushroom body (61)
